# induction of bacterial agglutination

Organism: Macaca mulatta
Source: Gene Ontology annotations
Aspect: biological process
Evidence codes: IEA electronic annotation

Any process in which infecting bacteria are clumped together by a host organism.

Genes annotated directly (1):
- FGB (fibrinogen beta chain): involved in, IEA

Identifier: GO:0043152
Parent terms: is a antibacterial humoral response
